Gene list: PMC7791126 F3
Species: Homo sapiens
Database: Enrichr library PFOCR Pathways 2023
Study: PMC7791126
Set type: genes read from a pathway figure of a published paper
Resource: https://pfocr.wikipathways.org/

Genes (26):
MICA, FAS, FOXP3, TRAF6, MYC, SMAD3, ID3, GATA3, GRB2, MTOR, ID1, SMAD7, IFNG, ID2, MMP9, BCL2, IL11, RHO, CCN2, MMP2, CDC25A, E2F1, SMAD4, BMF, SMAD2,
TRAF4
